Disease: achondrogenesis type IA
Species: Homo sapiens
Database: GenCC gene-disease validity submissions
Identifier: MONDO:0008701

Genes (1):
- TRIP11 (thyroid hormone receptor interactor 11): moderate (autosomal recessive, Ambry Genetics); strong (autosomal recessive, Labcorp Genetics (formerly Invitae)) PMID:20089971 PMID:23956106; strong (autosomal recessive, Laboratory for Molecular Medicine); supportive (autosomal recessive, Orphanet) PMID:20089971; 1 more
